Organism: Homo sapiens
Source: Enrichr library Jensen TISSUES (part 3 of 4)
Set type: genes or proteins expressed in a tissue or cell type
Resource: http://tissues.jensenlab.org/

Genes, continued:
MICOS10, MICOS13, MICU1, MICU2, MICU3, MID1, MID1IP1, MID2, MIDEAS, MIEF1, MIEF2, MIER2, MIF, MIF4GD, MIGA1, MIGA2, MIIP, MIMS1, MIMS2, MINAR1, MINAR2, MINDY1, MINDY3, MINPP1, MIOS,
MIPEP, MIPOL1, MIR1-1HG, MIR1915HG, MIR9-1HG, MIS12, MIS18A, MIS18BP1, MISO1, MITD1, MIX23, MKI67, MKKS, MKLN1, MKNK2, MKRN1, MKRN2, MKRN3, MKX, MLEC, MLF1, MLF2, MLH1, MLLT1, MLLT11,
MLLT3, MLLT6, MLPH, MLST8, MLX, MLXIP, MMAA, MMAB, MMACHC, MMADHC, MMEL1, MMGT1, MMP10, MMP11, MMP14, MMP15, MMP16, MMP24, MMP25, MMP26, MMP3, MMP7, MMRN1, MMRN2, MMS19,
MMUT, MNAT1, MND1, MNMIP1, MNS1, MOAP1, MOB1A, MOB1B, MOB2, MOB3A, MOB3B, MOB3C, MOB4, MOCOS, MOCS1, MOCS2, MOCS3, MOGAT2, MOGAT3, MOGS, MOK, MON1A, MORC2, MORC3, MORF4L1,
MORF4L2, MORN1, MORN3, MORN4, MORN5, MOS, MOSPD1, MOSPD2, MOSPD3, MOV10L1, MPC1, MPC2, MPDU1, MPDZ, MPEG1, MPG, MPHOSPH10, MPHOSPH6, MPHOSPH8, MPHOSPH9, MPI, MPL, MPND, MPP3, MPP7,
MPRIP, MPST, MPV17L, MPZL1, MPZL3, MRAP, MRAP2, MRAS, MRC2, MRE11, MRFAP1, MRGPRD, MRGPRE, MRGPRX2, MRI1, MRM3, MRNIP, MRO, MROH1, MROH2A, MROH8, MROH9, MRPL1, MRPL10, MRPL11,
MRPL13, MRPL14, MRPL15, MRPL16, MRPL17, MRPL18, MRPL19, MRPL2, MRPL20, MRPL22, MRPL23, MRPL24, MRPL27, MRPL28, MRPL3, MRPL32, MRPL37, MRPL38, MRPL4, MRPL40, MRPL41, MRPL42, MRPL44, MRPL45, MRPL47,
MRPL48, MRPL50, MRPL51, MRPL52, MRPL53, MRPL54, MRPL55, MRPL57, MRPL58, MRPL9, MRPS10, MRPS11, MRPS12, MRPS14, MRPS15, MRPS16, MRPS18A, MRPS18C, MRPS2, MRPS22, MRPS23, MRPS25, MRPS26, MRPS28, MRPS30,
MRPS31, MRPS33, MRPS34, MRPS35, MRPS6, MRPS7, MRPS9, MRRF, MRS2, MRTFA, MRTFB, MRTO4, MS4A12, MS4A3, MS4A4A, MS4A4E, MS4A6A, MS4A7, MS4A8, MSANTD2, MSANTD3-TMEFF1, MSANTD4, MSH2, MSH3, MSH4,
MSH6, MSI1, MSI2, MSL1, MSL2, MSL3, MSLN, MSMO1, MSMP, MSN, MSR1, MSRB1, MSRB3, MSS51, MST1, MST1R, MSTN, MSTO1, MSX1, MT-CO1, MT-CO2, MT-CO3, MT-CYB, MT-ND1, MT-ND3,
MT-ND4, MT1A, MT1E, MT1H, MT3, MTA1, MTA2, MTA3, MTARC1, MTARC2, MTBP, MTCH1, MTCH2, MTCL1, MTCL2, MTDH, MTERF1, MTERF2, MTERF3, MTERF4, MTF1, MTFMT, MTFR1L, MTFR2, MTG1,
MTG2, MTHFD1, MTHFD1L, MTHFD2, MTHFS, MTIF3, MTM1, MTMR1, MTMR11, MTMR12, MTMR3, MTMR4, MTMR6, MTNAP1, MTO1, MTPAP, MTPN, MTR, MTRES1, MTREX, MTRF1, MTRF1L, MTRR, MTTP, MTURN,
MTUS2, MTX1, MTX2, MTX3, MUC1, MUC12, MUC2, MUC5B, MUC7, MUCL1, MUCL3, MUL1, MUM1, MUTYH, MVB12B, MVD, MVK, MVP, MX1, MX2, MXD1, MXI1, MXRA7, MXRA8, MYB,
MYBBP1A, MYBL2, MYBPC2, MYC, MYCBP, MYCBPAP, MYCT1, MYD88, MYDGF, MYEF2, MYEOV, MYF5, MYG1, MYH10, MYH15, MYH2, MYL1, MYL10, MYL2, MYL3, MYL4, MYL5, MYL6, MYL6B, MYL7,
MYLK, MYLK2, MYLK3, MYMK, MYNN, MYO10, MYO18A, MYO19, MYO1A, MYO1B, MYO1C, MYO1D, MYO1E, MYO1H, MYO3B, MYO5A, MYO5B, MYO5C, MYO6, MYO7A, MYO7B, MYO9A, MYO9B, MYOCD, MYOD1,
MYOG, MYOM2, MYOM3, MYOZ1, MYOZ2, MYOZ3, MYRF, MYSM1, MYT1L, MZF1, MZT2A, MZT2B, N4BP1, N4BP2, N4BP2L1, N4BP2L2, N4BP3, NAA10, NAA11, NAA15, NAA16, NAA25, NAA35, NAA38, NAA60,
NAA80, NAAA, NAALAD2, NAALADL2, NAB2, NABP2, NACAD, NACC1, NACC2, NADK2, NADSYN1, NAE1, NAF1, NAGA, NAGK, NAGLU, NAIP, NALCN, NALF2, NAMPT, NANOS1, NANOS2, NANOS3, NANP, NANS,
NAP1L1, NAP1L2, NAP1L4, NAP1L5, NAP1L6P, NAPA, NAPB, NAPG, NARS1, NARS2, NASP, NAT1, NAT10, NAT16, NAV1, NAV3, NAXD, NAXE, NBAS, NBEA, NBEAL1, NBL1, NBN, NBPF11, NBPF12,
NBPF20, NBPF4, NBPF6, NBR1, NCALD, NCAM1, NCAM2, NCAPD2, NCAPD3, NCAPG, NCAPG2, NCBP1, NCBP2, NCBP3, NCDN, NCEH1, NCF1, NCF2, NCF4, NCK2, NCKAP1, NCKAP1L, NCKAP5, NCKAP5L, NCKIPSD,
NCOA1, NCOA3, NCOA5, NCOA6, NCOA7, NCOR1, NCOR2, NCS1, NCSTN, NDE1, NDEL1, NDFIP1, NDFIP2, NDNF, NDOR1, NDP, NDRG1, NDRG2, NDRG3, NDRG4, NDST1, NDST3, NDUFA1, NDUFA12, NDUFA13,
NDUFA2, NDUFA3, NDUFA5, NDUFA7, NDUFA8, NDUFA9, NDUFAB1, NDUFAF1, NDUFAF2, NDUFAF3, NDUFAF4, NDUFAF6, NDUFAF7, NDUFB1, NDUFB11, NDUFB2, NDUFB3, NDUFB4, NDUFB5, NDUFB6, NDUFB7, NDUFB8, NDUFB9, NDUFC2, NDUFS2,
NDUFS3, NDUFS4, NDUFS5, NDUFS6, NDUFS8, NDUFV1, NDUFV2, NDUFV3, NEBL, NECAB1, NECAB2, NECAP2, NECTIN1, NECTIN2, NECTIN3, NEDD1, NEDD4, NEDD8, NEDD9, NEFH, NEFM, NEGR1, NEIL1, NEK1, NEK10,
NEK11, NEK2, NEK4, NEK5, NEK6, NEK7, NEK8, NELFA, NELFB, NELL1, NELL2, NEMF, NEMP1, NENF, NEO1, NET1, NETO2, NEU4, NEURL1, NEURL1B, NEURL2, NEUROD1, NEUROD4, NEUROG2, NEUROG3,
NEXN, NF1, NF2, NFAM1, NFASC, NFATC2, NFATC3, NFATC4, NFE2, NFE2L1, NFE2L2, NFIA, NFIB, NFIC, NFKB1, NFKB2, NFKBIA, NFKBIB, NFKBID, NFKBIE, NFKBIZ, NFRKB, NFS1, NFU1, NFXL1,
NFYA, NFYB, NGB, NGDN, NGEF, NGFR, NGLY1, NGRN, NHEJ1, NHERF1, NHERF2, NHERF4, NHLH1, NHLRC2, NHLRC3, NHP2, NHS, NHSL1, NHSL2, NHSL3, NIBAN1, NIBAN2, NICN1, NICOL1, NID2,
NIF3L1, NIFK, NIM1K, NIP7, NIPAL3, NIPBL, NIPSNAP1, NIPSNAP2, NIPSNAP3A, NIPSNAP3B, NISCH, NIT1, NIT2, NKAIN1, NKAIN2, NKAIN3, NKAIN4, NKAP, NKAPD1, NKD1, NKPD1, NKX1-1, NKX2-1, NKX2-2, NKX3-1,
NKX3-2, NKX6-3, NLE1, NLGN1, NLGN3, NLGN4X, NLGN4Y, NLK, NLN, NLRP1, NLRP10, NLRP11, NLRP12, NLRP13, NLRP14, NLRP2, NLRP3, NLRP4, NLRP7, NLRP8, NMB, NMD3, NME1, NME3, NME6,
NME8, NME9, NMI, NMNAT1, NMNAT2, NMNAT3, NMRAL1, NMT1, NMT2, NMU, NMUR1, NNT, NOA1, NOAZFP, NOB1, NOBOX, NOC2L, NOCT, NOD2, NOG, NOL11, NOL3, NOL4, NOL4L, NOL6,
NOL7, NOL8, NOLC1, NOM1, NOMO1, NOMO2, NOMO3, NONO, NOP10, NOP14, NOP16, NOP2, NOP53, NOP56, NOP58, NOPCHAP1, NOS2, NOSIP, NOSTRIN, NOTCH1, NOTCH2NLA, NOTCH3, NOTUM, NOVA1, NOVA2,
NOX1, NOX4, NOXA1, NOXRED1, NPAP1, NPAS2, NPAS3, NPAS4, NPC1, NPEPL1, NPEPPS, NPFFR1, NPFFR2, NPHP1, NPHS1, NPIPA1, NPIPA3, NPIPB7, NPLOC4, NPM1, NPM2, NPM3, NPPA, NPPC, NPR1,
NPR3, NPRL2, NPRL3, NPS, NPSR1, NPTX2, NPTXR, NPY, NPY1R, NPY2R, NPY4R, NPY5R, NQO1, NR1D1, NR1D2, NR1H3, NR1H4, NR1I3, NR2C2, NR2C2AP, NR2E1, NR2F1, NR3C1, NR3C2, NR4A2,
NR4A3, NR5A2, NRAP, NRARP, NRAS, NRBF2, NRBP1, NRBP2, NRCAM, NRDC, NRDE2, NREP, NRF1, NRG1, NRG4, NRGN, NRIP1, NRIP2, NRIP3, NRK, NRN1L, NRP1, NRP2, NRROS, NRSN1,
NRSN2, NRXN3, NSA2, NSD2, NSD3, NSDHL, NSF, NSFL1C, NSG2, NSMAF, NSMCE1, NSMCE4A, NSMF, NSRP1, NSUN2, NSUN3, NSUN4, NSUN5, NSUN6, NT5C, NT5C2, NT5C3A, NT5C3B, NT5DC1, NT5DC2,
NT5DC4, NT5E, NT5M, NTAQ1, NTF3, NTHL1, NTMT1, NTMT2, NTRK1, NTRK2, NTRK3, NUAK1, NUAK2, NUB1, NUBP1, NUBP2, NUCB1, NUCB2, NUCLEOLIN, NUDC, NUDCD1, NUDCD2, NUDCD3, NUDT1, NUDT12,
NUDT13, NUDT14, NUDT15, NUDT16, NUDT17, NUDT18, NUDT19, NUDT2, NUDT21, NUDT22, NUDT4, NUDT6, NUDT7, NUDT8, NUFIP1, NUFIP2, NUMA1, NUMB, NUMBL, NUP107, NUP133, NUP153, NUP155, NUP188, NUP210,
NUP214, NUP35, NUP42, NUP43, NUP50, NUP54, NUP58, NUP62, NUP62CL, NUP85, NUP88, NUP93, NUTF2, NUTM1, NXF1, NXF5, NXN, NXNL2, NXPE2, NXPE3, NXPE4, NXPH2, NXT2, NYAP2, NYNRIN,
OARD1, OAS1, OAS2, OAS3, OAT, OAZ1, OAZ3, OBI1, OBP2A, OBSCN-AS1, OCA2, OCEL1, OCIAD1, OCIAD2, OCLN, OCRL, ODAD1, ODAD3, ODC1, ODF2, ODF2L, ODR4, OFCC1, OFD1, OGA,
OGDH, OGDHL, OGFOD1, OGFOD2, OGFR, OGFRL1, OGG1, OGT, OIT3, OLA1, OLAH, OLFM2, OLFML2A, OLIG2, OLIG3, OLR1, OMG, OPA1, OPA3, OPALIN, OPCML, OPN3, OPN4, OPRD1, OPRK1,
OPTC, OPTN, OR10AD1, OR10Q1, OR10R2, OR10S1, OR10V1, OR10X1, OR10Z1, OR11H4, OR13C3, OR14K1, OR1B1, OR2AK2, OR2B11, OR2D3, OR2K2, OR2M4, OR2T11, OR2W3, OR4C15, OR4C3, OR4C5, OR4K1, OR4K15,
OR4M1, OR4M2, OR4N4, OR51B5, OR51D1, OR51E1, OR51G1, OR51J1, OR51Q1, OR51T1, OR52D1, OR52E2, OR5A2, OR5L1, OR5L2, OR5T2, OR5V1, OR6B1, OR6K3, OR6P1, OR7C2, OR8B4, OR8K1, OR8S1, OR8U3,
ORAI2, ORAI3, ORC1, ORC3, ORC4, ORC5, OS9, OSBP, OSBP2, OSBPL11, OSBPL1A, OSBPL2, OSBPL5, OSBPL6, OSBPL7, OSBPL8, OSBPL9, OSCP1, OSGEP, OSGEPL1, OSGIN1, OSGIN2, OSM, OSMR, OSR1,
OSTF1, OSTM1, OSTN, OTOA, OTOF, OTOGL, OTOP1, OTOP2, OTOP3, OTP, OTUB1, OTUD1, OTUD3, OTUD4, OTUD5, OTUD6B, OTUD7A, OTUD7B, OTULIN, OTULINL, OTX2, OVCH1, OVOL1, OVOL2, OXA1L,
OXCT1, OXER1, OXNAD1, OXR1, OXSM, OXSR1, OXTR, P2RX3, P2RX4, P2RX6, P2RX7, P2RY1, P2RY10, P2RY11, P2RY12, P2RY14, P2RY6, P3H1, P3H2, P3H4, P4HA1, P4HA2, P4HA3, P4HB, P4HTM,
PA2G4, PAAF1, PABIR1, PABIR2, PABIR3, PABPC1, PABPC3, PABPC4, PABPC5, PABPN1, PABPN1L, PACS1, PACS2, PACSIN1, PACSIN3, PADI2, PADI3, PADI4, PAEP, PAF1, PAFAH1B1, PAFAH1B2, PAFAH2, PAG1, PAGE3,
PAGE4, PAGR1, PAICS, PAIP2, PAK1, PAK1IP1, PAK4, PAK5, PALB2, PALD1, PALM, PALS1, PALS2, PAM, PAN3, PANK1, PANK2, PANK3, PANK4, PANX2, PAOX, PAPLN, PAPOLA, PAPOLG, PAPPA,
PAQR5, PAQR7, PAQR9, PARD3, PARD3B, PARD6A, PARK7, PARL, PARM1, PARN, PARP1, PARP10, PARP11, PARP12, PARP14, PARP16, PARP2, PARP4, PARP6, PARPBP, PARS2, PARVA, PARVG, PASD1, PASK,
PATL1, PATZ1, PAWR, PAX3, PAX4, PAX5, PAX9, PAXBP1, PAXIP1, PAXX, PBK, PBRM1, PBX1, PBX3, PBXIP1, PC, PCBD2, PCBP1, PCBP2, PCBP3, PCCA, PCCB, PCDH1, PCDH10, PCDH11X,
PCDH11Y, PCDH17, PCDH18, PCDH19, PCDH8, PCDH9, PCDHAC2, PCDHB1, PCDHB10, PCDHB11, PCDHB12, PCDHB14, PCDHB15, PCDHB16, PCDHB2, PCDHB4, PCDHB5, PCDHB7, PCDHB8, PCDHGC4, PCED1A, PCED1B, PCGF1, PCGF3, PCGF5,
PCK1, PCK2, PCLO, PCM1, PCMT1, PCMTD1, PCMTD2, PCNA, PCNP, PCNT, PCNX2, PCNX4, PCOLCE, PCP4, PCSK1, PCSK2, PCSK4, PCSK5, PCSK6, PCSK7, PCTP, PCYOX1, PCYOX1L, PCYT1A, PCYT1B,
PCYT2, PDAP1, PDC, PDCD1, PDCD10, PDCD11, PDCD1LG2, PDCD2, PDCD2L, PDCD4, PDCD6, PDCD6IP, PDCL, PDCL2, PDCL3, PDE10A, PDE11A, PDE12, PDE1A, PDE1B, PDE1C, PDE2A, PDE3A, PDE3B, PDE4A,
PDE4B, PDE4C, PDE4D, PDE4DIP, PDE5A, PDE6D, PDE7A, PDE7B, PDE8B, PDE9A, PDGFA, PDGFB, PDHA1, PDHA2, PDHB, PDHX, PDIA3, PDIA4, PDIA5, PDIA6, PDK1, PDK2, PDK3, PDK4, PDLIM1,
PDLIM5, PDLIM7, PDP1, PDP2, PDPK1, PDPN, PDPR, PDS5A, PDS5B, PDSS1, PDX1, PDXK, PDXP, PDZD11, PDZD2, PDZD4, PDZD8, PDZD9, PDZK1, PDZK1IP1, PDZRN3, PDZRN4, PEA15, PEAK1, PEAK3,
PEAR1, PEBP1, PEBP4, PECR, PEG3, PELI1, PELI2, PELI3, PELO, PELP1, PEMT, PENK, PER3, PERM1, PERP, PES1, PET117, PEX10, PEX11A, PEX11B, PEX13, PEX14, PEX16, PEX19, PEX2,
PEX26, PEX3, PEX39, PEX5, PEX5L, PEX6, PEX7, PF4, PFAS, PFDN1, PFDN2, PFDN4, PFDN5, PFKFB2, PFKFB3, PFKL, PFKM, PFKP, PFN1, PFN2, PFN3, PFN4, PGA3, PGAM1, PGAM2,
PGAM4, PGAP2, PGAP3, PGAP4, PGAP6, PGBD1, PGBD2, PGBDF, PGC, PGCKA1, PGF, PGGHG, PGGT1B, PGK1, PGK2, PGLS, PGLYRP1, PGLYRP2, PGM1, PGM2L1, PGM3, PGP, PGPEP1, PGPEP1L, PGR,
PGRMC1, PGS1, PHACTR1, PHACTR2, PHACTR3, PHACTR4, PHAF1, PHB1, PHB2, PHC1, PHC2, PHC3, PHEX, PHF10, PHF11, PHF12, PHF13, PHF14, PHF19, PHF2, PHF20, PHF20L1, PHF21A, PHF23, PHF24,
PHF3, PHF5A, PHF6, PHF7, PHF8, PHGDH, PHIP, PHKG1, PHLDA1, PHLDA2, PHLDA3, PHLDB1, PHLDB3, PHLPP1, PHOSPHO1, PHOSPHO2, PHPT1, PHRF1, PHTF1, PHYH, PHYKPL, PI15, PI16, PI4K2B, PI4KB,
PIAS1, PICALM, PICK1, PIDD1, PIERCE1, PIF1, PIGA, PIGB, PIGH, PIGK, PIGL, PIGN, PIGO, PIGP, PIGQ, PIGR, PIGS, PIGU, PIGZ, PIH1D1, PIH1D2, PIK3C2A, PIK3C3, PIK3CA, PIK3CB,
PIK3CD, PIK3CD-AS1, PIK3IP1, PIK3R1, PIK3R3, PIK3R4, PILRB, PIMREG, PIN1, PIN4, PINK1, PIP4P1, PIP4P2, PIP5K1A, PIP5K1B, PIP5K1C, PIPOX, PISD, PITHD1, PITPNC1, PITPNM2, PITRM1, PITX1, PITX3, PIWIL1,
PIWIL4, PJA1, PJA2, PJVK, PKD1L1, PKD1L1-AS1, PKD2, PKD2L1, PKD2L2, PKDCC, PKHD1L1, PKIA, PKIB, PKIG, PKM, PKMYT1, PKN1, PKN2, PKN3, PKNOX2, PKP1, PKP2, PKP3, PKP4, PLA1A,
PLA2G10, PLA2G12A, PLA2G12B, PLA2G15, PLA2G2A, PLA2G2D, PLA2G3, PLA2G4A, PLA2G4C, PLA2G4D, PLA2G5, PLA2G6, PLA2R1, PLAA, PLAAT1, PLAAT2, PLAAT3, PLAAT5, PLAC1, PLAC9, PLAGL2, PLAT, PLAUR, PLB1, PLBD2,
PLCB1, PLCB2, PLCD1, PLCD3, PLCD4, PLCE1, PLCG1, PLCG2, PLCH1, PLCL1, PLCL2, PLCXD1, PLCXD3, PLD1, PLD2, PLD3, PLD4, PLD5, PLD6, PLEC, PLEK, PLEKHA1, PLEKHA2, PLEKHA3, PLEKHA4,
PLEKHA5, PLEKHA7, PLEKHD1, PLEKHF1, PLEKHG1, PLEKHG4, PLEKHG4B, PLEKHG5, PLEKHG6, PLEKHJ1, PLEKHM2, PLEKHM3, PLEKHO2, PLET1, PLG, PLGRKT, PLIN2, PLIN3, PLK1, PLK2, PLK3, PLK4, PLK5, PLLP, PLOD1,
PLOD2, PLP1, PLP2, PLPBP, PLPP2, PLPP3, PLPP4, PLPP6, PLPPR1, PLPPR2, PLPPR4, PLPPR5, PLRG1, PLSCR4, PLSCR5, PLTP, PLXDC1, PLXDC2, PLXNA1, PLXNA2, PLXNB1, PLXNB2, PLXNB3, PLXNC1, PLXND1,
PM20D1, PM20D2, PMFBP1, PML, PMM1, PMPCA, PMPCB, PMS2, PMVK, PNCK, PNISR, PNKD, PNKP, PNLDC1, PNLIP, PNLIPRP3, PNMA1, PNMA2, PNMA6A, PNMA8A, PNMA8B, PNMT, PNN, PNOC, PNPLA4,
PNPLA5, PNPLA6, PNPLA7, PNPLA8, PNPO, PNPT1, PNRC1, PNRC2, POC1A, POC1B, POC5, PODN, PODNL1, PODXL, PODXL2, POFUT3, POFUT4, POGK, POGLUT2, POGLUT3, POGZ, POLA1, POLA2, POLB, POLD1,
POLE2, POLE3, POLG, POLH, POLI, POLQ, POLR1A, POLR1B, POLR1D, POLR1E, POLR1F, POLR1G, POLR2A, POLR2B, POLR2C, POLR2D, POLR2F, POLR2H, POLR2I, POLR2J3, POLR3A, POLR3B, POLR3C, POLR3E, POLR3F,
POLR3GL, POLR3H, POLR3K, POLRMT, POM121C, POM121L12, POM121L2, POM121L7P, POMGNT2, POMK, POMP, POMT2, PON1, PON2, PON3, POP4, POP7, POPDC1, POPDC2, POR, POSTN, POTEB, POTEC, POTEE, POTEF,
POTEG, POTEH, POTEI, POTEJ, POU2AF2, POU2F1, POU3F4, POU4F3, POU6F1, POU6F2, PP13004, PP2D1, PPA1, PPA2, PPARD, PPARG, PPAT, PPCDC, PPCS, PPDPFL, PPEF1, PPFIA1, PPFIA2, PPFIA3, PPFIA4,
PPFIBP2, PPHLN1, PPIA, PPIAL4G, PPIB, PPIC, PPID, PPIE, PPIG, PPIH, PPIL2, PPIL3, PPIL4, PPIP5K1, PPIP5K2, PPM1A, PPM1B, PPM1D, PPM1E, PPM1F, PPM1G, PPM1H, PPM1J, PPM1K, PPM1L,
PPM1N, PPME1, PPOX, PPP1CA, PPP1CB, PPP1CC, PPP1R12A, PPP1R13B, PPP1R13L, PPP1R14A, PPP1R14B, PPP1R15A, PPP1R15B, PPP1R1A, PPP1R1B, PPP1R1C, PPP1R2, PPP1R21, PPP1R26, PPP1R27, PPP1R35, PPP1R37, PPP1R3B, PPP1R3C, PPP1R3D,
PPP1R3E, PPP1R3F, PPP1R42, PPP1R7, PPP1R8, PPP1R9A, PPP2CA, PPP2CB, PPP2R1A, PPP2R1B, PPP2R2A, PPP2R2B, PPP2R2C, PPP2R2D, PPP2R3A, PPP2R3C, PPP2R5B, PPP2R5C, PPP2R5D, PPP2R5E, PPP3CA, PPP3CB, PPP3CC, PPP3R2, PPP4R1,
PPP4R1L, PPP4R2, PPP4R3A, PPP4R3B, PPP4R4, PPP5C, PPP6R2, PPP6R3, PPRC1, PPT1, PPTC7, PPWD1, PQBP1, PRADC1, PRAF2, PRAG1, PRAME, PRAMEF12, PRAP1, PRC1, PRCC, PRCP, PRDM10, PRDM11, PRDM12,
PRDM14, PRDM15, PRDM2, PRDM5, PRDM6, PRDM8, PRDX1, PRDX2, PRDX3, PRDX4, PRDX5, PRDX6, PREB, PRELID1, PRELID2, PRELID3B, PREP, PREPL, PREX1, PRICKLE1, PRICKLE2, PRICKLE3, PRICKLE4, PRIMA1, PRKAA2,
PRKAB1, PRKAB2, PRKACA, PRKACB, PRKACG, PRKAG2, PRKAR1A, PRKAR1B, PRKAR2A, PRKAR2B, PRKCA, PRKCB, PRKCD, PRKCG, PRKCH, PRKCSH, PRKCZ, PRKD1, PRKD2, PRKD3, PRKG1, PRKG2, PRKN, PRKRA, PRKX,
PRLH, PRM2, PRMT1, PRMT2, PRMT2IP, PRMT3, PRMT5, PRMT6, PRMT7, PRMT8, PRMT9, PRNP, PROC, PROCA1, PROCR, PRODH, PROK2, PROKR1, PROKR2, PRORP, PROS1, PROSER1, PROSER2, PROSER3, PROX2,
PROZ, PRP4K, PRPF18, PRPF19, PRPF3, PRPF31, PRPF38A, PRPF39, PRPF4, PRPF40A, PRPF40B, PRPF6, PRPF8, PRR11, PRR12, PRR13, PRR15L, PRR25, PRR29, PRR30, PRR32, PRR33, PRR7, PRRC1, PRRC2A,
PRRC2B, PRRC2C, PRRG4, PRRT3, PRRT4, PRRX1, PRRX2, PRSS1, PRSS12, PRSS21, PRSS23, PRSS27, PRSS36, PRSS38, PRSS42P, PRSS45P, PRSS48, PRSS50, PRSS53, PRSS55, PRSS57, PRTFDC1, PRTG, PRTN3, PRUNE2,
PRXL2B, PRXL2C, PSAP, PSAPL1, PSAT1, PSD4, PSEN1, PSENEN, PSIP1, PSKH1, PSKH2, PSMA1, PSMA2, PSMA4, PSMA5, PSMA6, PSMA7, PSMA8, PSMB1, PSMB10, PSMB11, PSMB2, PSMB3, PSMB4, PSMB5,
PSMB6, PSMB7, PSMC1, PSMC2, PSMC3, PSMC4, PSMC5, PSMC6, PSMD1, PSMD10, PSMD11, PSMD12, PSMD13, PSMD14, PSMD2, PSMD3, PSMD4, PSMD5, PSMD6, PSMD7, PSMD8, PSMD9, PSME1, PSME3, PSME3IP1,
PSME4, PSMF1, PSMG1, PSMG2, PSMG3, PSPC1, PSPH, PSPN, PSTK, PSTPIP2, PTAFR, PTAR1, PTCD2, PTCD3, PTCH1, PTCH2, PTCHD1, PTCHD3, PTCHD4, PTDSS1, PTDSS2, PTEN, PTER, PTF1A, PTGDS,
PTGER4, PTGES2, PTGES3, PTGES3L-AARSD1, PTGFRN, PTGIS, PTGR1, PTGR2, PTGR3, PTGS1, PTGS2, PTH1R, PTHLH, PTK2, PTK2B, PTK6, PTK7, PTMA, PTMS, PTP4A2, PTPA, PTPDC1, PTPMT1, PTPN1, PTPN11,
PTPN12, PTPN13, PTPN14, PTPN18, PTPN2, PTPN20, PTPN21, PTPN22, PTPN23, PTPN3, PTPN5, PTPN6, PTPN7, PTPN9, PTPRA, PTPRB, PTPRC, PTPRCAP, PTPRD, PTPRE, PTPRH, PTPRJ, PTPRM, PTPRN2, PTPRQ,
PTPRR, PTPRT, PTPRU, PTPRZ1, PTRH1, PTRH2, PTRHD1, PTTG1IP, PUF60, PUM1, PUM2, PUM3, PURB, PURG, PUS1, PUS10, PUS7, PUS7L, PUSL1, PVR, PVRIG, PWP2, PWWP2A, PWWP3B, PXDC1,
PXDN, PXK, PXMP4, PXN, PXT1, PXYLP1, PYCARD, PYCR1, PYGB, PYGL, PYGM, PYGO1, PYGO2, PYHIN1, PYM1, PYROXD1, PYROXD2, PYURF, PZP, Q5VXX5, Q5VZ43, Q5XPU7, Q6ZP70, Q6ZUH9, Q6ZVU4,
Q86TS6, Q86VG7, Q8NAS8, Q8NAX6, Q9H3C3, Q9P184, Q9P1D0, Q9P1L5, QARS, QDPR, QKI, QNG1, QPCT, QPCTL, QRFP, QRFPR, QRICH1, QRICH2, QRSL1, QSER1, QSOX1, QSOX2, QTGAL, QTMAN, QTRT2,
R3HCC1, R3HCC1L, R3HDM2, R3HDM4, RAB10, RAB11A, RAB11FIP1, RAB11FIP3, RAB11FIP5, RAB12, RAB14, RAB15, RAB18, RAB19, RAB1A, RAB1B, RAB20, RAB21, RAB22A, RAB23, RAB27A, RAB27B, RAB28, RAB29, RAB2A,
RAB30, RAB31, RAB33A, RAB34, RAB35, RAB3A, RAB3D, RAB3GAP1, RAB3GAP2, RAB3IL1, RAB41, RAB4A, RAB5A, RAB5B, RAB5C, RAB5IF, RAB6A, RAB6B, RAB7A, RAB9A, RAB9B, RABAC1, RABEP1, RABEP2, RABEPK,
RABGAP1L, RABGGTA, RABGGTB, RABL2A, RABL3, RABL6, RAC2, RACGAP1, RACK1, RAD1, RAD17, RAD18, RAD21, RAD23A, RAD23B, RAD50, RAD51, RAD51AP2, RAD51B, RAD54B, RAD54L, RAD9A, RAD9B, RADX, RAE1,
RAET1E, RAF1, RAG2, RAI1, RAI14, RALA, RALB, RALBP1, RALGAPA1, RALGAPA2, RALGAPB, RALGDS, RALGPS2, RALY, RALYL, RAMAC, RANBP17, RANBP2, RANBP3, RANBP3L, RANBP6, RANBP9, RANGAP1, RANGRF, RAP1A,
RAP1GAP, RAP1GAP2, RAP1GDS1, RAP2A, RAPGEF3, RAPGEF4, RAPGEF5, RAPH1, RARB, RARG, RARRES1, RARS1, RARS2, RASA2, RASA3, RASAL1, RASAL2, RASD1, RASD2, RASEF, RASGEF1A, RASGEF1C, RASGRF1, RASGRF2, RASGRP2,
RASGRP4, RASL10A, RASL11A, RASL11B, RASL12, RASSF1, RASSF2, RASSF3, RASSF5, RASSF6, RASSF8, RASSF9, RAVER1, RAVER2, RB1, RB1CC1, RBBP4, RBBP5, RBBP6, RBBP7, RBBP9, RBCK1, RBFA, RBFOX1, RBFOX2,
RBFOX3, RBKS, RBL1, RBL2, RBM10, RBM12, RBM12B, RBM15, RBM15B, RBM17, RBM18, RBM19, RBM20, RBM22, RBM23, RBM25, RBM26, RBM27, RBM28, RBM33, RBM34, RBM38, RBM39, RBM42, RBM43,
RBM45, RBM46, RBM48, RBM4B, RBM5, RBM6, RBM7, RBM8A, RBMS2, RBMS3, RBMX2, RBMXL1, RBP1, RBP5, RBP7, RBSN, RC3H1, RC3H2, RCAN1, RCBTB1, RCBTB2, RCC1, RCC1L, RCCD1, RCHY1,
RCN1, RCN2, RCN3, RCOR1, RCOR2, RCOR3, RDH13, RDH14, RDH16, RDM1, RDX, REC114, REC8, RECK, RECQL, RECQL5, REDIC1, REEP2, REEP6, REG1A, REG4, REL, RELA, RELB, RELCH,
RELL1, RELN, REN, REP15, REPIN1, REPS1, REPS2, RER1, RERE, RERG, RERGL, RESF1, RESP18, REST, RET, RETNLB, RETREG3, RETSAT, REV1, REXO1, REXO1L11P, REXO4, RFC1, RFC2, RFC3,
RFC4, RFC5, RFESD, RFFL, RFK, RFNG, RFPL4A, RFX1, RFX3, RFX4, RFX5, RFX6, RFX7, RFXANK, RGCC, RGL1, RGL3, RGMA, RGN, RGP1, RGPD1, RGPD3, RGPD4, RGPD6, RGPD8,
RGS10, RGS11, RGS14, RGS16, RGS18, RGS19, RGS22, RGS3, RGS5, RGS6, RGS7, RGS7BP, RHBDD2, RHBDD3, RHBDL1, RHBDL2, RHEB, RHEBL1, RHEX, RHOA, RHOB, RHOBTB1, RHOBTB3, RHOD, RHOG,
RHOH, RHOJ, RHOT1, RHOT2, RHPN1, RHPN2, RIBC2, RIC1, RIC3, RIC8A, RIC8B, RICTOR, RIDA, RIF1, RIIAD1, RILPL1, RILPL2, RIMBP2, RIMKLA, RIMOC1, RIMS2, RIN2, RIN3, RINL, RINT1,
RIOK1, RIOK2, RIOK3, RIOX2, RIPK1, RIPK2, RIPK3, RIPK4, RIPOR3, RIPPLY3, RITA1, RLIG1, RLIM, RLN3, RMDN2, RMDN3, RMI1, RMI2, RMND1, RMND5A, RMND5B, RNASE1, RNASE11, RNASE7, RNASEH1,
RNASEH2B, RNASEK, RNASEK-C17orf49, RNASEL, RNF10, RNF11, RNF111, RNF113A, RNF114, RNF115, RNF121, RNF122, RNF125, RNF126, RNF128, RNF13, RNF130, RNF133, RNF138, RNF139, RNF14, RNF141, RNF144A, RNF144B, RNF146,
RNF148, RNF150, RNF151, RNF157, RNF167, RNF17, RNF170, RNF175, RNF180, RNF185, RNF187, RNF19A, RNF19B, RNF2, RNF20, RNF207, RNF208, RNF213, RNF214, RNF215, RNF216, RNF220, RNF24, RNF25, RNF26,
RNF31, RNF32, RNF32-DT, RNF38, RNF4, RNF40, RNF41, RNF43, RNF44, RNF5, RNF6, RNF7, RNF8, RNFT1, RNFT2, RNH1, RNMT, RNPEP, RNPS1, RO60, ROBO1, ROBO2, ROBO3, ROCK1, ROCK2,
ROGDI, ROMO1, ROPN1, ROR2, RORA, RORB, RP1-241P17, RP9, RPA1, RPA2, RPA3, RPAIN, RPAP1, RPAP2, RPAP3, RPE, RPF1, RPF2, RPGR, RPGRIP1, RPGRIP1L, RPH3A, RPIA, RPL10, RPL10A,
RPL10L, RPL11, RPL12, RPL13, RPL13A, RPL14, RPL17-C18orf32, RPL18, RPL18A, RPL19, RPL21, RPL23, RPL23A, RPL24, RPL26, RPL26L1, RPL27, RPL27A, RPL28, RPL3, RPL30, RPL32, RPL34, RPL35, RPL36,
RPL36A, RPL38, RPL39L, RPL4, RPL41, RPL5, RPL7, RPL8, RPL9, RPLP0, RPLP1, RPLP2, RPN1, RPN2, RPP25, RPP25L, RPP30, RPP38, RPP40, RPRD1A, RPS10, RPS13, RPS14, RPS15, RPS15A,
RPS16, RPS17, RPS19BP1, RPS2, RPS20, RPS21, RPS23, RPS24, RPS25, RPS26, RPS27A, RPS28, RPS29, RPS3, RPS3A, RPS4X, RPS4Y1, RPS4Y2, RPS5, RPS6, RPS6KA1, RPS6KA2, RPS6KA3, RPS6KA4, RPS6KA5,
RPS6KA6, RPS6KB1, RPS6KB2, RPS6KL1, RPS7, RPS8, RPS9, RPSA, RPTOR, RPUSD1, RPUSD2, RPUSD3, RPUSD4, RRAGA, RRAGB, RRAGC, RRAS, RRAS2, RRBP1, RRH, RRM1, RRM2B, RRN3, RRP1, RRP15,
RRP1B, RRP36, RRP7A, RRP8, RRP9, RRS1, RSAD1, RSAD2, RSBN1, RSBN1L, RSF1, RSL1D1, RSL24D1, RSPH1, RSPH10B2, RSPH3, RSPH4A, RSPH9, RSPO1, RSPO2, RSPO3, RSPRY1, RSRC1, RSRC2, RTBDN,
RTCA, RTCB, RTF1, RTF2, RTKN, RTKN2, RTL10, RTL3, RTL4, RTL5, RTL6, RTL8A, RTL8B, RTL8C, RTN1, RTN3, RTN4, RTN4IP1, RTN4R, RTN4RL2, RTP2, RTP3, RTP4, RTP5, RTRAF,
RTTN, RUBCNL, RUFY1, RUFY2, RUFY3, RUMY1, RUMY2, RUMY4, RUNDC3A, RUNDC3B, RUNX1, RUNX2, RUNX3, RUSC1, RUSC2, RUSF1, RUVBL1, RUVBL2, RWDD1, RWDD2A, RWDD2B, RWDD3, RWDD4, RXFP1, RXFP3,
RXRA, RXRB, RXRG, RYK, RYR2, RYR3, S100A1, S100A10, S100A12, S100A13, S100A16, S100A2, S100A6, S100A7, S100A7A, S100B, S100P, S100PBP, S100Z, S1PR5, SAA4, SAAL1, SAC3D1, SACK1A, SACK1B,
SACK1C, SACK1E, SACK1H, SACM1L, SACS, SAE1, SAFB, SAFB2, SAGE1, SALL1, SALL2, SAMD10, SAMD12, SAMD14, SAMD15, SAMD3, SAMD4A, SAMD4B, SAMD7, SAMD8, SAMD9, SAMD9L, SAMHD1, SAMM50, SAMSN1,
SANBR, SAP18, SAP30, SAP30BP, SAR1A, SARDH, SARNP, SARS1, SARS2, SART1, SART3, SASH1, SASS6, SAT1, SAT2, SATB1, SATB2, SAV1, SAXO2, SAXO4, SAXO5, SAXO6, SAYSD1, SBDS, SBF2,
SBK2, SBNO1, SBNO2, SBSPON, SCAF1, SCAF11, SCAF4, SCAF8, SCAI, SCAMP2, SCAMP4, SCAMP5, SCAND1, SCAND3, SCAP, SCARA3, SCARA5, SCARB2, SCARF1, SCARF2, SCD, SCEL, SCFD1, SCFD2, SCG2,
SCG3, SCGB1A1, SCGB1D2, SCGB1D4, SCGB2B2, SCGN, SCIMP, SCIN, SCLT1, SCLY, SCN11A, SCN1A, SCN2A, SCN2B, SCN3A, SCN3B, SCN4A, SCN4B, SCN7A, SCN9A, SCNN1A, SCNN1B, SCNN1D, SCO1, SCO2,
SCP2, SCP2D1, SCP2D1-AS1, SCPEP1, SCRG1, SCRIB, SCRN1, SCRN2, SCRN3, SCUBE2, SCUBE3, SCYL2, SDAD1, SDC2, SDC3, SDC4, SDCBP, SDCCAG8, SDE2, SDF2, SDF2L1, SDF4, SDHA, SDHAF2, SDHAF3,
SDHAF4, SDHB, SDHD, SDK1, SDK2, SDR16C5, SDR39U1, SDR42E1, SDR9C7, SDS, SDSL, SEBOX, SEC13, SEC14L1, SEC16A, SEC16B, SEC22A, SEC22C, SEC23B, SEC23IP, SEC24B, SEC24C, SEC24D, SEC31A, SEC31B,
SEC61A1, SEC61B, SEC62, SEC63, SECISBP2, SECISBP2L, SECTM1, SEH1L, SEL1L, SELENBP1, SELENOH, SELENOM, SELENOS, SELENOT, SELP, SEM1, SEMA3A, SEMA3C, SEMA3E, SEMA3F, SEMA3G, SEMA4D, SEMA4G, SEMA5B, SEMA6A,
SEMA6B, SEMG2, SENP1, SENP2, SENP3, SENP6, SENP7, SENP8, SEPHS1, SEPTIN10, SEPTIN11, SEPTIN12, SEPTIN14, SEPTIN2, SEPTIN3, SEPTIN4, SEPTIN5, SEPTIN6, SEPTIN7, SEPTIN8, SERAC1, SERBP1, SERGEF, SERINC1, SERINC2

Gene list: Lateral_ventricle
